GO term: positive regulation of retrograde axon cargo transport
Species: Bos taurus
Database: Gene Ontology annotations
Description: Any process that activates or increases the frequency, rate or extent of retrograde axon cargo transport.
Identifier: GO:2001019
Synonyms: positive regulation of retrograde axonal transport
Parent terms: is a positive regulation of intracellular transport; is a regulation of retrograde axon cargo transport
Regulates: positively regulates retrograde axonal transport
Aspect: biological process
Evidence codes: IEA electronic annotation

Genes annotated directly (2):
- RUFY3 (RUN and FYVE domain containing 3): involved in, IEA
- RUFY4 (RUN and FYVE domain containing 4): involved in, IEA
